Gene list: Thymus-dn3 thymocyte
Species: Homo sapiens
Database: Harmonizome dataset Tabula Sapiens Gene-Cell Associations
Description: dn3 thymocyte from thymus associated with CL_0000807 (Tabula Sapiens)
Set type: cell type
Association: gene-cell type associations by differential expression of gene across cell types
Measurement: gene expression by RNA-seq

Genes (100):
- AP3M2 (adaptor related protein complex 3 subunit mu 2)
- GCNT4 (glucosaminyl (N-acetyl) transferase 4)
- ZNF101 (zinc finger protein 101)
- FLT3LG (fms related receptor tyrosine kinase 3 ligand)
- RTKN2 (rhotekin 2)
- BCL11B (BCL11 transcription factor B)
- INSL3 (insulin like 3)
- CCR7 (C-C motif chemokine receptor 7)
- TRABD2A (TraB domain containing 2A)
- TCF7 (transcription factor 7)
- SDR42E2 (short chain dehydrogenase/reductase family 42E, member 2)
- RCAN3 (regulator of calcineurin 3)
- CD3D (CD3 delta subunit of T-cell receptor complex)
- SPOCK2 (SPARC (osteonectin), cwcv and kazal like domains proteoglycan 2)
- CLEC2D (C-type lectin domain family 2 member D)
- JAK3 (Janus kinase 3)
- SOCS1 (suppressor of cytokine signaling 1)
- CD7 (CD7 molecule)
- LCK (LCK proto-oncogene, Src family tyrosine kinase)
- LEPROTL1 (leptin receptor overlapping transcript like 1)
- SKAP1 (src kinase associated phosphoprotein 1)
- CD48 (CD48 molecule)
- TIGIT (T cell immunoreceptor with Ig and ITIM domains)
- LEF1 (lymphoid enhancer binding factor 1)
- OR4D1 (olfactory receptor family 4 subfamily D member 1)
- ZNF331 (zinc finger protein 331)
- IKZF1 (IKAROS family zinc finger 1)
- ITPKB (inositol-trisphosphate 3-kinase B)
- ARL4C (ARF like GTPase 4C)
- SFMBT1 (Scm like with four mbt domains 1)
- ACAP1 (ArfGAP with coiled-coil, ankyrin repeat and PH domains 1)
- CASS4 (Cas scaffold protein family member 4)
- CD247 (CD247 molecule)
- ANXA2R (annexin A2 receptor)
- RHOXF1 (Rhox homeobox family member 1)
- TMIE (transmembrane inner ear)
- IL2RG (interleukin 2 receptor subunit gamma)
- ATXN7 (ataxin 7)
- LDLRAP1 (low density lipoprotein receptor adaptor protein 1)
- RPS27 (ribosomal protein S27)
- PIK3IP1 (phosphoinositide-3-kinase interacting protein 1)
- HELB (DNA helicase B)
- OR2A25 (olfactory receptor family 2 subfamily A member 25)
- TXK (TXK tyrosine kinase)
- HCST (hematopoietic cell signal transducer)
- ICAM3 (intercellular adhesion molecule 3)
- RPS29 (ribosomal protein S29)
- ETS1 (ETS proto-oncogene 1, transcription factor)
- PRKCA (protein kinase C alpha)
- RASGRP1 (RAS guanyl releasing protein 1)
- SATB1 (SATB homeobox 1)
- RAPGEF6 (Rap guanine nucleotide exchange factor 6)
- IPCEF1 (interaction protein for cytohesin exchange factors 1)
- CTLA4 (cytotoxic T-lymphocyte associated protein 4)
- STMN3 (stathmin 3)
- METTL4 (methyltransferase 4, N6-adenosine)
- GRAP2 (GRB2 related adaptor protein 2)
- DGKA (diacylglycerol kinase alpha)
- FOXP3 (forkhead box P3)
- CYTIP (cytohesin 1 interacting protein)
- CD3E (CD3 epsilon subunit of T-cell receptor complex)
- TNFRSF25 (TNF receptor superfamily member 25)
- NOSIP (nitric oxide synthase interacting protein)
- AGAP2 (ArfGAP with GTPase domain, ankyrin repeat and PH domain 2)
- ATG9B (autophagy related 9B)
- TESPA1 (thymocyte expressed, positive selection associated 1)
- GIMAP2 (GTPase, IMAP family member 2)
- CCND3 (cyclin D3)
- RPL22 (ribosomal protein L22)
- SIRPG (signal regulatory protein gamma)
- BTN3A2 (butyrophilin subfamily 3 member A2)
- PMCH (pro-melanin concentrating hormone)
- INPP4B (inositol polyphosphate-4-phosphatase type II B)
- CDKN1B (cyclin dependent kinase inhibitor 1B)
- TRAF1 (TNF receptor associated factor 1)
- SEMA4D (semaphorin 4D)
- OXNAD1 (oxidoreductase NAD binding domain containing 1)
- DENND2D (DENN domain containing 2D)
- THEM4 (thioesterase superfamily member 4)
- PTGER4 (prostaglandin E receptor 4)
- TBCC (tubulin folding cofactor C)
- IFITM1 (interferon induced transmembrane protein 1)
- STK4 (serine/threonine kinase 4)
- GIMAP1 (GTPase, IMAP family member 1)
- TKTL1 (transketolase like 1)
- RGS10 (regulator of G protein signaling 10)
- ICOS (inducible T cell costimulator)
- ADPRM (ADP-ribose/CDP-alcohol diphosphatase, manganese dependent)
- SARAF (store-operated calcium entry associated regulatory factor)
- CD2 (CD2 molecule)
- EVL (Enah/Vasp-like)
- NLRC3 (NLR family CARD domain containing 3)
- FXYD5 (FXYD domain containing ion transport regulator 5)
- RPL17 (ribosomal protein L17)
- CAMK4 (calcium/calmodulin dependent protein kinase IV)
- KLF2 (KLF transcription factor 2)
- GIMAP7 (GTPase, IMAP family member 7)
- ATP8B2 (ATPase phospholipid transporting 8B2)
- PRKCH (protein kinase C eta)
- ITK (IL2 inducible T cell kinase)
